# response to mitochondrial depolarisation (GO:0098780)

Organism: Rattus norvegicus
Source: miEAA, GO Annotations indirect mature

microRNAs (1):
- rno-miR-30a-5p
